Ichthyosis follicular
Homo sapiens, Enrichr library Rare Diseases AutoRIF Gene Lists

Set type: genes associated with a disease
Resource: https://amp.pharm.mssm.edu/geneshot/

Genes (20):
ABCA12 ABO BRAF CD2 CD4 CD5 CD79A CFP EBP FES GJB2 ITCH LAT MBTPS2 NSF SNAP29 SPRR3 ST14 TNF VPS25
